PMC4070062 F1
Homo sapiens, Enrichr library PFOCR Pathways 2023

Study: PMC4070062
Set type: genes read from a pathway figure of a published paper
Resource: https://pfocr.wikipathways.org/

Genes (9):
- FER (FER tyrosine kinase)
- IRF7 (interferon regulatory factor 7)
- MYD88 (MYD88 innate immune signal transduction adaptor)
- NOD1 (nucleotide binding oligomerization domain containing 1)
- NOD2 (nucleotide binding oligomerization domain containing 2)
- TLR2 (toll like receptor 2)
- TLR4 (toll like receptor 4)
- TLR7 (toll like receptor 7)
- TLR9 (toll like receptor 9)
